# Skin Carcinogenesis

Organism: Homo sapiens
Source: Harmonizome dataset DisGeNET Gene-Disease Associations
Set type: disease
Association: gene-disease associations curated from genetic association studies
Measurement: genetic association by data aggregation from genome-wide association and other genetic association studies

Genes (191):
ACACA, ADA, AHR, AKT1, AR, ARHGEF7, ASCC1, ATF2, ATM, AURKA, BCL2, CASP3, CBLL2, CCND1, CD40, CD44, CDK2, CDK4, CDK6, CDKN2A, CDKN2B, CEBPA, CHEK2, CHUK, CIRBP,
CKAP4, CLU, CRABP2, CRISP2, CSF2, CTNNB1, CYP26A1, DDB2, DHODH, DLX3, EGFR, EI24, ELANE, ENG, EPHX1, ERBB2, ERBB3, ERCC1, F2RL1, F2RL2, FANCD2, FAT1, FGFBP1, FGFR3, FOS,
FOSB, FOXE1, GABPA, GC, GDF15, GPR55, GPX1, GSTK1, HIF1A, HMGA1, HMGB1, HRAS, IFNA1, IFNA13, IGF1, IL17A, IL1A, IL22, IL23A, IL32, INSR, IRF6, IRF9, ITGAV, ITGB3BP,
JUN, JUNB, JUND, KIT, KLF4, KRT1, LEP, LGR4, LGR5, LORICRIN, LOXL2, LRIG2, LTA4H, MAP2K1, MAPK7, MAPKAPK5, MGMT, MICA, MMP26, MMP7, MMP9, MUL1, NFE2L2, NFKB1, NOTCH1,
NOX1, NQO1, NR4A3, NSD1, NTRK1, ODC1, OGG1, PARD3, PARP1, PBK, PDPN, PEA15, PGF, PKM, PLAT, PML, POLH, PPARG, PRKAR1A, PRKCA, PRKN, PRSS55, PSME3, PTEN, PTGER2,
PTGS2, PTH, PTHLH, PTPN2, RAB11A, RAB25, RAC1, RAD18, RALBP1, RALGDS, RARRES2, RBP2, RIT2, RMC1, RNF7, ROCK2, RPE65, S100A8, S100A9, SDC1, SERPINB2, SERPINB4, SIRT1, SIRT6, SLCO6A1,
SLIT2, SMAD2, SMAD3, SMAD4, SMAD7, SNAI1, SOD2, SOS1, SPAG11A, SPAG11B, SPPL2B, SPZ1, STAT1, STAT2, STAT3, SUV39H1, TBPL1, TERF2, TGFA, TGFB1, THBS1, TIMP1, TLR4, TM7SF2, TNF,
TP53, TP53BP1, TP53RK, TP63, TRAF1, TREX2, TRIM16, TRIM32, TRPV4, TXN, UCP3, UVRAG, VDR, VEGFA, XPC, YAP1

Link: https://www.disgenet.org/browser/0/1/0/C1519346
